Fenestration (morphologic abnormality)
Homo sapiens, DisGeNET, all sources

UMLS: C0015826
Class: Acquired Abnormality

Score below 0.1, mostly text-mined (43):
- VEGFA (vascular endothelial growth factor A)
- PLVAP (plasmalemma vesicle associated protein)
- ACTB (actin beta)
- GDF2 (growth differentiation factor 2)
- PRKCSH (PRKCSH beta subunit of glucosidase II)
- LYVE1 (lymphatic vessel endothelial hyaluronan receptor 1)
- ALB (albumin)
- CAV1 (caveolin 1)
- CSF2 (colony stimulating factor 2)
- FLT4 (fms related receptor tyrosine kinase 4)
- FN1 (fibronectin 1)
- CFH (complement factor H)
- KCNK3 (potassium two pore domain channel subfamily K member 3)
- KDR (kinase insert domain receptor)
- LAMC2 (laminin subunit gamma 2)
- LEP (leptin)
- LRP1 (LDL receptor related protein 1)
- MEF2C (myocyte enhancer factor 2C)
- P2RX3 (purinergic receptor P2X 3)
- P2RX4 (purinergic receptor P2X 4)
- PLXNA2 (plexin A2)
- SLC2A1 (solute carrier family 2 member 1)
- SMN1 (survival of motor neuron 1, telomeric)
- SMN2 (survival of motor neuron 2, centromeric)
- TAC1 (tachykinin precursor 1)
- TACR1 (tachykinin receptor 1)
- TBX3 (T-box transcription factor 3)
- TRPC3 (transient receptor potential cation channel subfamily C member 3)
- VHL (von Hippel-Lindau tumor suppressor)
- TNFSF10 (TNF superfamily member 10)
- NRP1 (neuropilin 1)
- NUP153 (nucleoporin 153)
- ZMPSTE24 (zinc metallopeptidase STE24)
- STUB1 (STIP1 homology and U-box containing protein 1)
- SULF1 (sulfatase 1)
- KCNK4 (potassium two pore domain channel subfamily K member 4)
- KCNK9 (potassium two pore domain channel subfamily K member 9)
- EGLN1 (egl-9 family hypoxia inducible factor 1)
- NUP133 (nucleoporin 133)
- PROK1 (prokineticin 1)
- ADO (2-aminoethanethiol dioxygenase)
- ESAM (endothelial cell adhesion molecule)
- LOC110366354
